mmu-miR-7689-3p
Mus musculus, DIANA-TarBase v9

Targets supported by HITS-CLIP (15):
Klf9, Igtp, Zfp36l2, Pkp1, Zfyve1, Slc30a7, Foxk1, F2rl2, Acp2, Peg3, Tnks2, Pfkm, Arl14ep, Slc38a2, Krt17
